Regulatory T(Treg) cell, Peripheral blood, Colorectal Cancer
Homo sapiens, CellMarker 2.0

Cell Ontology: CL:0000815
Papers: Single-Cell Analysis Reveals Characterization of Infiltrating T Cells in Moderately Differentiated Colorectal Cancer. Frontiers in immunology 2021 (PMID 33584715)
Tissue: Peripheral blood
Condition: Colorectal Cancer

Marker genes (3):
- FOXP3 (forkhead box P3): experiment (PMID 33584715)
- IKZF2 (IKAROS family zinc finger 2): experiment (PMID 33584715)
- RTKN2 (rhotekin 2): experiment (PMID 33584715)
